# Lipofibroblast, Bronchial vessel

Organism: Homo sapiens
Source: CellMarker 2.0
Tissue: Bronchial vessel
Condition: normal

Marker genes (4):
- APOE (apolipoprotein E): experiment (PMID 33208946)
- COL1A1 (collagen type I alpha 1 chain): experiment (PMID 33208946)
- PDGFRA (platelet derived growth factor receptor alpha): experiment (PMID 33208946)
- PLIN2 (perilipin 2): experiment (PMID 33208946)

Papers: A molecular cell atlas of the human lung from single-cell RNA sequencing. Nature 2020 (PMID 33208946)
